# negative regulation of lipid transport across blood-brain barrier

Organism: Mus musculus
Source: Gene Ontology annotations
Aspect: biological process
Evidence codes: ISO sequence orthology

Any process that stops, prevents or reduces the frequency, rate or extent of lipid transport across blood-brain barrier.

Genes annotated directly (1):
- Apoe (apolipoprotein E): involved in, ISO

Identifier: GO:1903001
Synonyms: down regulation of lipid transport across blood brain barrier; down-regulation of lipid transport across blood brain barrier; downregulation of lipid transport across blood brain barrier; negative regulation of lipid transport across blood brain barrier
Parent terms: is a negative regulation of lipid transport; is a negative regulation of transport across blood-brain barrier; is a regulation of lipid transport across blood-brain barrier
Regulates: negatively regulates lipid transport across blood-brain barrier
